Organism: Homo sapiens
Source: ChEA3 tissue library, innate immunity
Content: genes co-expressed with the factor in samples of this tissue

Co-expressed genes (300):
LL0XNC01-138C3.2, CCNG1P1, RP11-726G23.2, RP11-438E8.2, RP11-299A16.1, KRT18P31, RP11-311B14.1, CTB-23I7.3, HMGB1P23, RP11-476C8.2, AC011406.2, RXFP4, RP11-263K4.1, FOLR3, RP11-193I22.2, OR52P2P, RP11-216N14.5, RP11-17E4.1, H2AC20, PLCG2, PPEF2, RP11-272L13.4, NRSN1, EPS8L3, RP11-442P12.2,
RP11-374M1.11, VSTM1, BPI, CTF2P, NOTCH2NLA, LTB4R, OR9G4, LCN1P1, AP004290.1, ITM2BP1, RPL35AP31, RP11-925D8.1, AC019070.1, H4C4, SPINK8, NLRP12, MTARC1, H4C5, RP11-337A23.5, RP11-272L13.2, H4C6, RP3-522J7.5, AC006195.2, RP11-398A8.2, S100A8,
RP11-5K16.3, HPRT1P3, OR5BB1P, RP1-229K20.8, SELP, H2BC4, TRPM5, CDCA4P4, MTND1P11, CSF3R, HP, RXFP2, PRKCB, RP4-576H24.2, RP11-680L20.1, PLLP, AC002543.2, RNASE2, USF1P1, P2RX1, FRAT1, OR52N5, NHSL2, RP11-2A1.1, SNRPGP12,
AK3P5, RP3-384D21.2, OR7E148P, LILRA2, H4C13, GLRX5, SIRPB1, H4C2, RREB1, PRAM1, H4C11, BIRC6, RP4-539M6.18, ZNF75A, H4C8, H2AC8, S100A12, PADI4, SAMD13, SAMM50P1, CTC-571O20.1, EEF1DP3, AC011742.3, TRAPPC8, RPL7AP65,
AC083875.2, NFE2, OR51R1P, AC003989.3, ACAP2, RP11-34E5.4, ATP6V0E1P1, MTRNR2L1, H2AC21, RP11-225N10.3, USP3, RP11-19J5.1, SETX, DNM1P47, AC020550.7, RP11-123C21.3, S100P, MSRB1, KDM5A, H2AC7, RAB37, PDSS1P1, H2BC15, TAS2R62P, SIGLEC22P,
RP11-177N22.2, TAS2R46, FPR1, RP11-525G12.1, ACP4, MAP3K3, KCTD9P1, CKM, AC012314.19, CEP295NL, GTF3AP2, RP4-607J2.1, TAS2R18P, S100A9, H2BC12, H1-4, RALGAPA2, DIAPH2, SORL1, UBE2CP3, HNRNPA1P76, H2BC18, C22orf15, MUC5B, DNM1P38,
CARS2, CR1, ZNF354B, BANF1P1, RP11-476I15.5, H1-5, MCEMP1, H2AC16, NIN, MTND1P6, HAL, H1-2, OR52U1P, H3C11, RP11-106E7.1, AP004289.2, CCDC88C, MAP3K1, ABHD17AP4, RP11-125F14.2, SMG1P3, CCDC18, MAPK14, GOLGA5P1, RP11-62G11.1,
AL109923.1, LRRC37A15P, FOS, ICAM3, MBOAT1, ZNF805, CLEC12A, ARHGAP15, NBPF10, MTRNR2L12, TAS2R13, VSIR, CEP192, RP3-355L5.3, ADGRD1, SEC13P1, RP11-558F24.2, DUSP1, ZNF808, SMG1P1, OR7E149P, ASGR1, GPBAR1, DISC1, PIK3CD,
RP1-34B20.21, AC012065.5, ARMH1, REC114, SF3A3P2, RP11-670E13.3, NUDT19P5, KRT8P46, MNDA, UTRN, BNIP2, NHERF1, BIN2, FCN1, AC013286.1, OR10Y1P, RFLNB, PIK3CG, VPS26BP1, FBXL5, AKAP13, ANKRD34B, RIMBP3C, C19orf38, GAPVD1,
RD3L, UBR2, ZNF236, RP11-210K20.6, FAM157A, RP11-575G13.2, FP325331.1, CYCSP2, P2RY13, RBP7, RP11-764I5.1, RP4-814D15.1, H2AC19, GPR79P, ARMH2, RPS3P2, OR52K3P, CTB-75G16.1, AC092881.1, DOCK2, NUP214, PHB2, AC010970.2, ANKRD44, RP1-315G1.1,
PHYKPL, TOR1AIP2, KCNJ13, FGD4, PDLIM1P4, OPRL1, IL17RA, PEAK3, DDX10P1, CCR2, H1-3, ZNF124, GJA6P, B3GNT8, AC007919.19, LNPEP, DNAH1, LGALS12, AL356053.1, QRFP, INTS6, RP11-144O23.22, PARP8, KCNE1, RNASE3,
TSPAN32, NCOA3, MTRNR2L8, ZNF528, ULK4, RASGRP4, RTEL1P1, HEBP2, RP11-445J14.1, PLBD1, ZXDC, A3GALT2, ZNF106, RP11-1070B7.3, MON2, ATAD2B, MBP, TLR5, NTN3, H2AC12, MTRNR2L11, BRPF1, ZNF782, PLB1, TSNAX-DISC1

Transcription factor: SEBOX (SEBOX homeobox)
